# frontal suture frontal osteogenic front

Organism: Mus musculus
Source: Alliance of Genome Resources curated wild-type expression
Aspect: anatomical structure

Genes expressed here (9):
- Postn (periostin, osteoblast specific factor): (TS26, RT-PCR) PMID:32640236
- Mlip (muscular LMNA-interacting protein): (TS26, RNA in situ) PMID:32640236
- Bmp8a (bone morphogenetic protein 8a): (TS26, RNA in situ) PMID:32640236
- Col5a1 (collagen, type V, alpha 1): (TS26, RT-PCR) PMID:32640236
- Col22a1 (collagen, type XXII, alpha 1): (TS26, RNA in situ) PMID:32640236
- Tnn (tenascin N): (TS26, RT-PCR) PMID:32640236; (TS24, RT-PCR) PMID:32640236
- Dkk1 (dickkopf WNT signaling pathway inhibitor 1): (TS26, RNA in situ) PMID:32640236
- Tcf7 (transcription factor 7, T cell specific): (TS26, RNA in situ) PMID:32640236
- Sgms2 (sphingomyelin synthase 2): (TS26, RNA in situ) PMID:32640236

Identifier: EMAPA:38214
Parent terms: is a cranial suture osteogenic front; part of frontal suture
